Transcription factor: TBR1 (T-box brain transcription factor 1)
Species: Homo sapiens
Database: ChEA3, ARCHS4 co-expression library
Content: the 300 genes whose expression follows the factor's most closely across public RNA-seq samples

Co-expressed genes (300):
GLUD1P2, MRPL9P1, TMEM145, PSPC1P1, TRAPPC4, OR5BJ1P, LINGO1, KIF5C, CNKSR2, MAP6, DNAAF11, LHX2, CNIH2, SNRPCP9, MAP1B, UCHL1, UNCX, ISLR2, RTF1, LHX5, CYP2R1, CCNO, TCAF1, INA, SNRPCP8,
ELAVL3, AASDH, PTPRT, CELF5, TMEM121B, NPTXR, ATP6V1G2, GPC2, EMX1, STMN2, IGSF21, NHLH1, BARHL2, ELAVL4, SLC4A5, MAB21L3, GPM6A, RPSAP57, DCC, TBC1D3I, EOMES, STMN4, DMRTA2, RPS15AP38, SCRT1,
SYT5, BASP1, SLC7A3, ZFHX4, DDAH2, TUBA1A, LHX1, TMEM59L, APC2, CHST8, GAP43, SNRPCP14, GDAP1L1, KCNB2, CACNB3, KIF3A, XPR1, HABP4, ANO8, EPHA10, CTXN1, MPP3, NACAD, FAM222B, EMX2,
CCDC184, CAMK2N2, PCDHB14, ARHGEF9, TUBB2B, LRFN3, NINL, KHDRBS3, KLHL35, CDK5R2, GTF2IP1, RGS12, MAPT, KIAA0408, NAV3, MATCAP1, ZFHX2, MYT1, PCGF2, CELF4, CASTOR3P, HNRNPA1P40, NAP1L5, TTC9B, BCORL1,
GDI1, NRN1, TTC3, PHF21B, ENO2, MYT1L, GNG8, TCEAL2, ITSN1, SBK1, DPYSL4, NFASC, TAGLN3, DTX3, SERF1B, INSM1, LHFPL4, TRH, NPIPA3, SEPTIN3, REEP2, RPL36AP13, CELF3, DRC5, PCDHA13,
CNTNAP2, SSBP3, ZSCAN18, STMN3, JPH4, SLC35G5, RTN1, PPIG, GNG3, TMEM35A, CRMP1, APBB1, SLIT1, NME7, SLITRK4, RASA4, RSPO3, SEZ6L2, SINHCAFP3, APLP1, RND2, ATCAY, KCNK15, MAGEF1, PPP1R17,
HS6ST3, SVBP, BRSK2, CLIP3, CHN2, EXOC3L2, LY6H, TUBB3, PIANP, SLC22A17, NDRG4, GPR153, PCDH17, NPPC, TENM4, LUC7L3, PCBP4, CNGB1, TUBB2A, RGS7BP, PTH2, HMGN1P4, IFT57, NYAP1, DIRAS1,
NMNAT2, CSNK1A1L, RAB3A, LHX9, GJD2, PGAP4, CACNG8, STAG2, SCN3B, SCAMP5, NOVA1, B3GAT1, MTCL3, NCAM1, GPR12, SOX11, DPYSL3, NALF1, NXPH4, AGAP3, ZC3H12C, SYP, MEX3A, DPYSL5, SV2A,
RAB6B, RUNDC3A, DMAC1P1, SVOP, FNDC5, NGRN, SEZ6L, TMEM169, BEGAIN, INAFM1, TCEAL5, GDPD1, ANKRD34A, ANK3, KIF3C, CAMKV, SPINK9, NEUROD2, OLFM1, DUSP8, KLC1, MORN4, CABP7, BLCAP, PRRT2,
GALNT8, PALM, EPB41L1, PAK3, ASIC1, LPAL2, ARL3, NAV1, ANKS1B, CHRNA4, CDK5R1, RUFY3, STXBP1, ZIC1, ARK2C, MAP2, ELFN1, NEFM, DIPK1B, GNAZ, FBLL1, NOVA2, FAM171A2, PRRG3, HSD11B1L,
CCDC112, ANKRD13B, GPR149, ATAT1, FXYD6, TEKT2, GNG4, PPFIA2, INSM2, SLITRK1, CTNNA2, MSANTD3-TMEFF1, GAL3ST4, ZNF302, RPL17P25, PITPNM3, ATP6V0E2, POU2F2, PPP2R5B, MLLT11, DNER, KALRN, UBE2QL1, MAPK8IP1, MAGED4B,
NDN, ZNF493, KIAA1549, LRRC55, GPR162, AP3B2, LEMD1, PTPRD, MTCO2P2, DRAXIN, CPNE9, NAT14, RIMS3, JPT1, ARHGEF7, GDF11, HTATSF1P1, CEND1, EFNA3, FOXG1, PAK5, CAMK2N1, NHLH2, CELF6, TMEM200C
